Organism: Xenopus tropicalis
Source: Alliance of Genome Resources disease annotations
Evidence codes: IEA electronic annotation

Associated genes (1):
- sik1 (salt inducible kinase 1): implicated via orthology, IEA based on SIK1 (Hsa)

Disease: developmental and epileptic encephalopathy 30
A developmental and epileptic encephalopathy characterized by onset in the first few months of life of refractory seizures andseverely impaired or absent developmental progress that has material basis in heterozygous mutation in the SIK1 gene on chromosome 21q22.
Identifier: DOID:0080465
Synonyms: DEE30; early infantile epileptic encephalopathy 30; EIEE30
Parent terms: is a early infantile epileptic encephalopathy; is a autosomal dominant disease; is a developmental and epileptic encephalopathy
